Gene set: phlebitis
Species: Homo sapiens
Database: Harmonizome dataset DISEASES Text-mining Gene-Disease Association Evidence Scores
Description: A vein disease that is characterized by inflammation of a vein. (Human Disease Ontology, DOID_864)
Set type: disease
Association: gene-disease associations from automated text-mining of biomedical literature
Measurement: association by text-mining

Genes (109):
SERPINC1 PROS1 F2 F5 F3 SZRD1 F8 PLG F7 PARVA NALF2 HLA-B PLAT ALPP WIPF2 ALPG ALPL SERPIND1 CRP ALB MTHFR TTC12 APOH IL31RA F9
EVL ALK CROCC TPP2 USF2 GTSE1 PER2 TLE5 PARP14 GOT1 F12 SERPINF2 GOT2 EZR CHRFAM7A DUOXA1 KAT8 ICAM1 SELE CD79A VWF ZBTB48 PATE1 MGP GNRH1
PER1 SELL POLK DHFR VPREB1 COX5A ATAD3A FOXD3 HEXD CCL1 ASRGL1 HLA-C HYLS1 PSG9 TDO2 FUT4 TTR CCR8 GRHL1 FBLIM1 SYNE1 IVL VCAM1 FGD1 RARS1
SEPTIN9 SMUG1 SH2B3 CA2 LATS2 MMP3 CD68 TTPA DLL1 KCNJ13 OR10K1 DHODH CAMP AMY2A IFT122 CD34 CYP3A4 MLXIPL RDH11 BIN1 KCNAB2 SLC25A16 SELP NONO NCR3
PRSS21 PITX1 POU2F3 RUNX1T1 SORD ADO IDUA PTS TPI1
